Organism: Homo sapiens
Source: PTMsigDB
Category: kinase substrate sites from in vitro kinase-to-phosphosite screens

Substrates and sites (53):
- AFAP1 (actin filament associated protein 1): S264; S265; S668
- AKT1S1 (AKT1 substrate 1): S81; S82
- ANXA1 (annexin A1): S170
- CAMSAP2 (calmodulin regulated spectrin associated protein family member 2): S1292
- CCDC86 (coiled-coil domain containing 86): S91
- CCND3 (cyclin D3): S279; S282; T283
- CDK6 (cyclin dependent kinase 6): S317; S321; T320
- CLTA (clathrin light chain A): S124
- DCTPP1 (dCTP pyrophosphatase 1): S85
- DYNC1LI1 (dynein cytoplasmic 1 light intermediate chain 1): T515
- EEF2 (eukaryotic translation elongation factor 2): S595
- EIF2A (eukaryotic translation initiation factor 2A): T493
- ENO1 (enolase 1): S263
- EPRS1 (glutamyl-prolyl-tRNA synthetase 1): S886
- FAM120A (family with sequence similarity 120 member A): T945
- GATAD2B (GATA zinc finger domain containing 2B): S135; T120
- GIGYF2 (GRB10 interacting GYF protein 2): S189
- GTF2I (general transcription factor IIi): S210
- HNRNPD (heterogeneous nuclear ribonucleoprotein D): S190; T193
- HSP90B1 (heat shock protein 90 beta family member 1): S552
- IFI27L1 (interferon alpha inducible protein 27 like 1): S5
- JPT2 (Jupiter microtubule associated homolog 2): S97; T76
- LASP1 (LIM and SH3 protein 1): T104
- LMO7 (LIM domain 7): S345
- MACF1 (microtubule actin crosslinking factor 1): S2956
- MAPK1IP1L (mitogen-activated protein kinase 1 interacting protein 1 like): S15
- MARCKS (myristoylated alanine rich protein kinase C substrate): S26
- MLF2 (myeloid leukemia factor 2): S238
- MTUS1 (microtubule associated scaffold protein 1): S1210; S1214
- NFIC (nuclear factor I C): S304
- NHERF1 (NHERF family PDZ scaffold protein 1): S280
- NOP2 (NOP2 nucleolar protein): S782
- PABIR1 (PP2A Aalpha (PPP2R1A) and B55A (PPP2R2A) interacting phosphatase regulator 1): S143; S147
- PALLD (palladin, cytoskeletal associated protein): S484
- PALM2AKAP2 (PALM2 and AKAP2 fusion): S383
- PDLIM1 (PDZ and LIM domain 1): S90
- PPP1R14B (protein phosphatase 1 regulatory inhibitor subunit 14B): S32
- PPP1R35 (protein phosphatase 1 regulatory subunit 35): S47; S52
- PSMC5 (proteasome 26S subunit, ATPase 5): T101
- Q9H3K6: T76
- RAMAC (RNA guanine-7 methyltransferase activating subunit): S36
- RBM15 (RNA binding motif protein 15): S250
- RPS3 (ribosomal protein S3): T221
- SIPA1L3 (signal induced proliferation associated 1 like 3): S158
- SNRPC (small nuclear ribonucleoprotein polypeptide C): S19
- SNW1 (SNW domain containing 1): S224; S232
- SRRM2 (serine/arginine repetitive matrix 2): S2694
- SVIL (supervillin): S494
- TERF2IP (TERF2 interacting protein): S203
- UBR4 (ubiquitin protein ligase E3 component n-recognin 4): S178; S181
- WNK1 (WNK lysine deficient protein kinase 1): S1014
- ZC3H18 (zinc finger CCCH-type containing 18): S613
- ZFAND5 (zinc finger AN1-type containing 5): S128

Kinase: CDK6-CCND3
